Organism: Drosophila melanogaster
Source: FlyBase gene groups

Members (1):
- fwe (flower)

Gene group: Unclassified calcium channel-forming subunits (CAC-U)
Identifier: FBgg0000588
Parent terms: subgroup of Calcium channel subunits (CAC)
